SNAI2 (snail family transcriptional repressor 2)
Homo sapiens, ChEA3, Enrichr query co-occurrence library

Content: the 300 genes that most often appear with the factor in gene lists submitted for enrichment analysis

Co-occurring genes (298):
CCN2, TNC, THBS1, SPARC, EGR1, TGFBI, SERPINE1, FN1, CCN1, COL3A1, COL1A1, IGFBP3, TIMP3, CAV1, COL1A2, DDR2, VIM, COL5A2, BHLHE40, MMP2, LOX, PXDN, LUM, ID3, COL5A1,
JUN, COL4A1, ANXA1, LGALS1, VCAN, ACTA2, FOS, EMP1, NRP1, COL6A3, CDH11, FBN1, EFEMP1, SGK1, CYP1B1, GJA1, FSTL1, MYC, POSTN, DDIT4, ADAMTS1, CXCL12, KLF4, ETS1, DLEC1,
IGFBP5, CDKN1A, IGFBP7, CCND1, COL4A2, PHLDA1, DUSP12, INHBA, DCN, ID1, CCDC80, COL12A1, SERPINE2, BGN, PLK2, ERRFI1, AURKB, CD44, PDGFRA, FRMD6, PDGFRB, WNT5A, PLAT, PLAU, ADM,
NCOA3, AKAP12, RND3, NNMT, SEMA3C, PXMP2, IER3, NT5E, CCL2, DKK1, THBS2, SOX9, SERPINB8, CNTN1, COL6A2, CALD1, HTRA1, PRSS23, RGS2, FST, DUSP6, TAGLN, EPAS1, COL6A1, TXNIP,
PTGS2, KLF6, CXCL10, TWIST1, MAFB, DAB2, ATF3, MGP, TPM1, MYL9, TUBB6, ANXA2, CEBPB, LAMB1, SERPINF1, SERPINH1, TGFB2, LOXL2, GAS1, ID2, EFNB2, GEM, NDRG1, IGFBP4, GADD45B,
SULF1, PLPP3, HMOX1, GNG11, SFRP1, AXL, GDF15, TIMP1, TGFB1I1, PALLD, FHL2, PRRX1, PTX3, TGM2, CXCR4, ITGA5, CEBPD, FOXC1, TINAGL1, PRNP, JAG1, TGFBR2, CAVIN1, MYLK, EGFR,
GADD45A, PCDHB16, GPNMB, FLRT2, SDC2, CTHRC1, MT2A, CXXC1, HAS2, LOXL1, OLFML3, SMIM29, FOSL1, AHNAK, EDN1, DKK3, RHOB, PCOLCE, HOOK2, DPYSL3, CFH, ENC1, GASK1B, CCND2, TIMP2,
LTBP3, LHFPL6, FBLN5, TGFBR3, KCTD12, LPAR1, IL6, CSRP2, VEGFA, TNFAIP3, CITED2, S100A6, CSTB, IGFBP6, CPA4, MAF, MLF2, TNFRSF12A, JUNB, TM4SF1, SLIT2, PMEPA1, MME, ARHGDIB, HSPB1,
VCAM1, OSER1, ZFP36L1, PHLDB2, EDNRA, COL8A1, VEGFC, NID1, ADAM12, EMP3, NR2F2, COLEC12, VGLL3, MYOF, SOCS3, PLAUR, NUPR1, NID2, ZEB2, IFITM3, CAV2, GHR, ALCAM, CDH2, MMP14,
CLDN1, ZFP36, ZEB1, GREM1, SLC38A1, STC2, F2R, TFPI, PRDM1, SRPX, LIMA1, BMP2, CTSK, ANTXR1, LRIG1, BTG2, HEY1, PLOD2, PAPPA, SOX4, RUNX1, NUAK1, IRS1, FAP, MEIS2,
LAMA4, NELL2, CRISPLD2, FLRT3, ACTN1, EPHA2, IL1R1, FERMT2, FOSL2, FSCN1, CLU, S100A4, CRYAB, DPYSL2, FABP5P1, S100A10, LEF1, GLIPR1, PDGFC, COL16A1, GATD3, SFRP2, PMAIP1, MGLL, KITLG,
IGF1, SDC4, IRS2, TCF7L2, PTN, MRC2, BMP4, CAVIN2, ARID5B, EGR2, MFAP4, TMEM45A, PPP1R3C, ANGPTL4, LGALS3, ANTXR2, PLS3, G0S2, DUSP5, BCL6, HBEGF, THBD, PGF
